Organism: Homo sapiens
Source: Enrichr library lncHUB lncRNA Co-Expression
Set type: genes whose expression correlates most with the named gene across public RNA-seq samples
Resource: https://amp.pharm.mssm.edu/lnchub/

Genes (100):
BTN2A2, NRP2, TEKTIP1, VAT1, SETDB2, FOXD3, FMN1, STX7, CDK2, IL12RB2, CA14, SLC35B2, LZTS1, MYO10, ABCB5, GPR143, FARP2, TRIB2, ABL2, ST3GAL6, SGCD, TRPV2, PHACTR1, MIMS1, C10orf90,
STK10, ARHGEF11, CABLES1, PPT2, MYEF2, ZNF106, PRDM7, POLR3G, PAX3, CYTH3, ROPN1, ZFYVE16, TYR, IGSF3, MYO5A, BCAS3, SHC4, CHCHD6, SOX10, TRIM51G, RGS20, DCT, PLOD3, PAG1, WDFY1,
ANKS1A, PLXNC1, AP1S2, SLC24A5, SLC6A15, MLANA, CAPN3, PPT2-EGFL8, CEP295NL, IGSF11, GJA3, HMCN1, LYST, KCNAB2, UBL3, CCDC179, FBXO7, TBC1D7, FAM167B, TFAP2A, DSTYK, SNCA, ANXA5, IRF4, NSG1,
P2RX7, MFSD12, PRAME, SLC45A2, ATP7A, OTUD7B, PMEL, EXTL1, HPS4, OR9G1, EDNRB, SRGAP2, SH3TC2, MOK, HPS5, ZC3H13, USP48, ETV5, TRIM51, SDCBP, MMP17, CLCN7, GPR137B, ALX1, MITF

Gene set: LINC01293
